Organism: Danio rerio
Source: Alliance of Genome Resources disease annotations
Evidence codes: IEA electronic annotation

Associated genes (1):
- nfkb1 (nuclear factor of kappa light polypeptide gene enhancer in B-cells 1): implicated via orthology, IEA based on NFKB1 (Hsa)

Disease: common variable immunodeficiency 12
A common variable immunodeficiency that is characterized by recurrent infections and associated with hypogammaglobulinemia and that has material basis in heterozygous mutation in the NFKB1 gene on chromosome 4q24.
Identifier: DOID:0081154
Synonyms: CVID12; NFKB1 deficiency; NFKB1-RELATED CONDITION; NFKB1-RELATED DISORDERS
Parent terms: is a autosomal dominant disease; is a common variable immunodeficiency
